Phenotype: mitotic spindle asters defective early emb
Species: Caenorhabditis elegans
Database: WormBase phenotype annotations
Description: Early embryos exhibit defects in the assembly, disassembly, arrangement, elongation or stabilization of the microtubule spindle asters during a mitotic cell cycle.
Identifier: WBPhenotype:0001867
Parent terms: is a mitotic spindle defective early emb; is a aster defective early emb

Genes whose perturbation gives this phenotype (5):
- air-1 (Aurora kinase): (RNAi) WBPaper00005041
- aspm-1 (Calponin-homology (CH) domain-containing protein): (RNAi) WBPaper00032910
- dcn-1 (Defective in cullin neddylation protein 1): (RNAi) WBPaper00026631
- K07C11.11 (ncRNA): (RNAi) WBPaper00005041
- rack-1 (Small ribosomal subunit protein RACK1): (RNAi) WBPaper00034709
